Organism: Bos taurus
Source: Gene Ontology annotations
Aspect: molecular function
Evidence codes: IBA biological aspect of ancestor

Genes annotated directly (2):
- DTD1: enables, IBA
- E1BF78: enables, IBA

GO term: D-tyrosyl-tRNA(Tyr) deacylase activity
Catalysis of the reaction: D-tyrosyl-tRNATyr + H2O = D-tyrosine + tRNATyr. Removal of a D-tyrosine from a charged tRNA(Tyr).
Identifier: GO:0051500
Parent terms: is a D-aminoacyl-tRNA deacylase activity
